Capsular fibroblast(Fb2), Thymus
Homo sapiens, CellMarker 2.0

Papers: Novel Combination of Surface Markers for the Reliable and Comprehensive Identification of Human Thymic Epithelial Cells by Flow Cytometry: Quantitation and Transcriptional Characterization of Thymic Stroma in a Pediatric Cohort. Frontiers in immunology 2021 (PMID 34659232)
Tissue: Thymus
Condition: normal

Marker genes (3):
- FBN1 (fibrillin 1): experiment (PMID 34659232)
- PI16 (peptidase inhibitor 16): experiment (PMID 34659232)
- SEMA3D (semaphorin 3D): experiment (PMID 34659232)
